# MP:0001663 abnormal digestive system physiology

Organism: Mus musculus
Source: Enrichr library MGI Mammalian Phenotype 2017
Set type: genes associated with a phenotype

Genes (47):
A4gnt, Apoe, Ca2, Ca9, Cav1, Cckbr, Ccnd1, Cd44, Cftr, Chrm3, Col2a1, Ephb2, Fut2, Gast, Ghsr, Glp2r, Gnai2, Il6st, Jam3, KCNE1B, Kcne3, Kcnma1, Kcnn4, Kit, Lep,
Lepr, Mir205, Muc2, Npr2, Retnlb, Runx3, Scnn1b, Slc22a1, Slc26a1, Slc26a3, Slc26a6, Slc26a7, Slc4a9, Slc9a3, Sox10, Sox2, Spdef, Spry2, Stard10, Stk11, Tff2, Tsix
